Organism: Homo sapiens
Source: NetPath, ConsensusPathDB

Genes (26):
ATF3, CDK2, ELK1, ELK3, ELK4, FHL2, HES1, ID1, ID2, ID3, ID4, MAP2K1, MAP2K2, MAPK1, MAPK3, MYOD1, PAX5, PSMD4, RAF1, RB1, RBL1, RBL2, SMAD3, SMURF2, TCF3,
TCF7L2

Pathway: ID
